# phosphomannomutase activity

Organism: Saccharomyces cerevisiae S288C
Source: Gene Ontology annotations
Aspect: molecular function
Evidence codes: IBA biological aspect of ancestor; IDA direct assay; IEA electronic annotation; RCA reviewed computational analysis

Catalysis of the reaction: alpha-D-mannose 1-phosphate = D-mannose 6-phosphate.

Genes annotated directly (1):
- SEC53 (phosphomannomutase SEC53): enables, IDA PMID:3288631; IEA; IBA; RCA (part of mannose metabolic process; occurs in cytosol; has input D-mannopyranose 6-phosphate; has output alpha-D-mannose 1-phosphate(2-))

Identifier: GO:0004615
Parent terms: is a intramolecular phosphotransferase activity
